Organism: Caenorhabditis elegans
Source: Gene Ontology annotations
Aspect: molecular function
Evidence codes: IBA biological aspect of ancestor

Genes annotated directly (1):
- JC8.4 (CMP/dCMP-type deaminase domain-containing protein): enables, IBA

GO term: tRNA-specific adenosine-34 deaminase activity
Catalysis of the reaction: adenosine34 in tRNA + H2O + H+ = inosine34 in tRNA + NH4+.
Identifier: GO:0052717
Synonyms: tRNA(Ala)-A34 deaminase activity
Parent terms: is a tRNA-specific adenosine deaminase activity
